# infantile glycine encephalopathy

Organism: Homo sapiens
Source: GenCC gene-disease validity submissions

Genes (4):
- AMT (aminomethyltransferase): supportive (autosomal recessive, Orphanet) PMID:20301531
- GLDC (glycine decarboxylase): supportive (autosomal recessive, Orphanet) PMID:20301531
- SLC6A9 (solute carrier family 6 member 9): supportive (autosomal recessive, Orphanet) PMID:27481395
- GCSH (glycine cleavage system protein H): supportive (autosomal recessive, Orphanet) PMID:20301531

Identifier: MONDO:0017354
